Organism: Homo sapiens
Source: miEAA, GO Annotations indirect mature

microRNAs (309):
hsa-let-7a-5p hsa-let-7b-5p hsa-let-7c-5p hsa-let-7d-5p hsa-let-7e-5p hsa-let-7f-5p hsa-let-7g-5p hsa-let-7i-5p hsa-miR-1-3p hsa-miR-103a-3p hsa-miR-106a-3p hsa-miR-107 hsa-miR-10b-3p hsa-miR-1200 hsa-miR-122-5p hsa-miR-1225-3p hsa-miR-1231 hsa-miR-1233-3p hsa-miR-1237-3p hsa-miR-124-3p hsa-miR-124-5p hsa-miR-1251-5p hsa-miR-1257 hsa-miR-127-5p hsa-miR-1275
hsa-miR-1276 hsa-miR-1279 hsa-miR-1296-3p hsa-miR-1301-3p hsa-miR-1304-5p hsa-miR-130a-3p hsa-miR-130b-3p hsa-miR-130b-5p hsa-miR-1321 hsa-miR-1323 hsa-miR-1324 hsa-miR-133a-5p hsa-miR-134-5p hsa-miR-136-5p hsa-miR-138-5p hsa-miR-139-3p hsa-miR-143-5p hsa-miR-145-3p hsa-miR-145-5p hsa-miR-149-5p hsa-miR-150-5p hsa-miR-153-3p hsa-miR-154-3p hsa-miR-155-5p hsa-miR-15a-5p
hsa-miR-15b-3p hsa-miR-15b-5p hsa-miR-16-2-3p hsa-miR-16-5p hsa-miR-1827 hsa-miR-183-5p hsa-miR-186-5p hsa-miR-188-3p hsa-miR-18a-3p hsa-miR-192-5p hsa-miR-193b-3p hsa-miR-195-3p hsa-miR-195-5p hsa-miR-196a-5p hsa-miR-1976 hsa-miR-202-3p hsa-miR-20a-5p hsa-miR-21-5p hsa-miR-2113 hsa-miR-2115-5p hsa-miR-215-5p hsa-miR-218-5p hsa-miR-219a-1-3p hsa-miR-219a-2-3p hsa-miR-219b-3p
hsa-miR-221-3p hsa-miR-222-3p hsa-miR-2392 hsa-miR-23a-5p hsa-miR-23b-5p hsa-miR-24-3p hsa-miR-2467-5p hsa-miR-25-3p hsa-miR-26b-5p hsa-miR-2909 hsa-miR-296-3p hsa-miR-299-5p hsa-miR-29a-3p hsa-miR-29b-1-5p hsa-miR-29b-2-5p hsa-miR-301a-3p hsa-miR-301b-3p hsa-miR-3065-5p hsa-miR-30a-5p hsa-miR-30b-5p hsa-miR-30c-5p hsa-miR-30d-5p hsa-miR-30e-5p hsa-miR-31-5p hsa-miR-3118
hsa-miR-3135b hsa-miR-3136-5p hsa-miR-3145-3p hsa-miR-3151-3p hsa-miR-3152-5p hsa-miR-3162-5p hsa-miR-3163 hsa-miR-3166 hsa-miR-3185 hsa-miR-3188 hsa-miR-32-5p hsa-miR-324-3p hsa-miR-324-5p hsa-miR-331-5p hsa-miR-335-5p hsa-miR-339-5p hsa-miR-340-5p hsa-miR-342-5p hsa-miR-346 hsa-miR-34a-5p hsa-miR-3605-5p hsa-miR-3614-5p hsa-miR-363-3p hsa-miR-3652 hsa-miR-365a-3p
hsa-miR-3664-3p hsa-miR-3666 hsa-miR-3667-3p hsa-miR-367-3p hsa-miR-373-3p hsa-miR-375-3p hsa-miR-376a-5p hsa-miR-377-5p hsa-miR-378a-5p hsa-miR-3925-3p hsa-miR-3928-5p hsa-miR-3929 hsa-miR-3945 hsa-miR-3975 hsa-miR-3976 hsa-miR-421 hsa-miR-423-3p hsa-miR-4253 hsa-miR-4266 hsa-miR-4279 hsa-miR-4282 hsa-miR-4288 hsa-miR-4295 hsa-miR-4311 hsa-miR-4323
hsa-miR-4324 hsa-miR-4427 hsa-miR-4430 hsa-miR-4433a-3p hsa-miR-4439 hsa-miR-4443 hsa-miR-4447 hsa-miR-4458 hsa-miR-4470 hsa-miR-4472 hsa-miR-4478 hsa-miR-4481 hsa-miR-4500 hsa-miR-4513 hsa-miR-4514 hsa-miR-4525 hsa-miR-454-3p hsa-miR-4645-5p hsa-miR-4665-5p hsa-miR-4673 hsa-miR-4676-5p hsa-miR-4678 hsa-miR-4692 hsa-miR-4693-3p hsa-miR-4694-3p
hsa-miR-4695-5p hsa-miR-4709-3p hsa-miR-4722-3p hsa-miR-4723-5p hsa-miR-4724-5p hsa-miR-4739 hsa-miR-4745-5p hsa-miR-4753-5p hsa-miR-4756-3p hsa-miR-4756-5p hsa-miR-4760-5p hsa-miR-4768-3p hsa-miR-4778-3p hsa-miR-4779 hsa-miR-4786-3p hsa-miR-4790-5p hsa-miR-484 hsa-miR-485-5p hsa-miR-487a-3p hsa-miR-488-5p hsa-miR-498-5p hsa-miR-4999-3p hsa-miR-501-5p hsa-miR-5010-3p hsa-miR-5010-5p
hsa-miR-504-3p hsa-miR-505-3p hsa-miR-5091 hsa-miR-5092 hsa-miR-510-5p hsa-miR-512-5p hsa-miR-515-5p hsa-miR-517-5p hsa-miR-5192 hsa-miR-5197-5p hsa-miR-519e-5p hsa-miR-544b hsa-miR-545-5p hsa-miR-548ag hsa-miR-548ai hsa-miR-548av-5p hsa-miR-548az-5p hsa-miR-548ba hsa-miR-548k hsa-miR-548l hsa-miR-548n hsa-miR-548o-3p hsa-miR-548t-5p hsa-miR-551b-3p hsa-miR-5571-5p
hsa-miR-5681b hsa-miR-5694 hsa-miR-5698 hsa-miR-570-5p hsa-miR-575 hsa-miR-583 hsa-miR-592 hsa-miR-593-5p hsa-miR-597-3p hsa-miR-6086 hsa-miR-6131 hsa-miR-615-3p hsa-miR-619-5p hsa-miR-625-5p hsa-miR-626 hsa-miR-632 hsa-miR-6499-3p hsa-miR-6500-3p hsa-miR-6505-5p hsa-miR-6506-5p hsa-miR-6507-3p hsa-miR-6515-5p hsa-miR-660-3p hsa-miR-665 hsa-miR-6727-3p
hsa-miR-6729-3p hsa-miR-6731-5p hsa-miR-6734-3p hsa-miR-6736-3p hsa-miR-6747-3p hsa-miR-676-5p hsa-miR-6760-5p hsa-miR-6765-5p hsa-miR-6768-3p hsa-miR-6780a-3p hsa-miR-6780b-3p hsa-miR-6787-3p hsa-miR-6791-3p hsa-miR-6804-5p hsa-miR-6806-3p hsa-miR-6807-5p hsa-miR-6809-5p hsa-miR-6825-5p hsa-miR-6829-3p hsa-miR-6836-3p hsa-miR-6854-5p hsa-miR-6855-3p hsa-miR-6856-3p hsa-miR-6857-3p hsa-miR-6862-5p
hsa-miR-6863 hsa-miR-6868-3p hsa-miR-6869-5p hsa-miR-6870-5p hsa-miR-6876-3p hsa-miR-6881-3p hsa-miR-6884-5p hsa-miR-6894-5p hsa-miR-7-5p hsa-miR-7106-5p hsa-miR-7111-3p hsa-miR-7111-5p hsa-miR-7154-3p hsa-miR-7159-5p hsa-miR-7160-5p hsa-miR-7162-3p hsa-miR-744-5p hsa-miR-759 hsa-miR-765 hsa-miR-766-3p hsa-miR-766-5p hsa-miR-767-5p hsa-miR-769-5p hsa-miR-7852-3p hsa-miR-8054
hsa-miR-8061 hsa-miR-8069 hsa-miR-8085 hsa-miR-877-3p hsa-miR-92a-3p hsa-miR-92b-3p hsa-miR-93-5p hsa-miR-942-5p hsa-miR-98-5p

microRNA set: DNA-templated DNA replication (GO:0006261)
